Organism: Homo sapiens
Source: Orphanet rare diseases and associated genes

Associated genes (1):
- RNU4-2 (RNA, U4 small nuclear 2): disease-causing germline mutation(s), PMID:38821540 PMID:38645094

Disease: RNU4-2-related autosomal dominant neurodevelopmental disorder
A rare, genetic, syndromic neurodevelopmental disorder characterized by global development delay with absent/poor speech, mild to profound intellectual disability, hypotonia and microcephaly. Other common clinical manifestations include brain abnormalities, behavioral disturbances, seizures, ophthalmological and skeletal manifestations, feeding difficulties, weight gain problems and distinctive facial features.
Identifier: ORPHA:686488
Parent terms: is a Malformation syndrome with short stature; is a Multiple congenital anomalies/dysmorphic syndrome-intellectual disability; is a Genetic multiple congenital anomalies/dysmorphic syndrome-intellectual disability; is a Genetic malformation syndrome with short stature
